positive regulation of natural killer cell differentiation
Mus musculus, Gene Ontology annotations

Any process that activates or increases the frequency, rate or extent of natural killer cell differentiation.

Identifier: GO:0032825
Synonyms: positive regulation of NK cell differentiation; up regulation of natural killer cell differentiation; up-regulation of natural killer cell differentiation; upregulation of natural killer cell differentiation
Parent terms: is a positive regulation of natural killer cell activation; is a regulation of natural killer cell differentiation; is a positive regulation of lymphocyte differentiation
Regulates: positively regulates natural killer cell differentiation
Aspect: biological process
Evidence codes: IDA direct assay; IEA electronic annotation; IGI genetic interaction; IMP mutant phenotype; ISO sequence orthology; ISS sequence or structural similarity; TAS traceable author statement

Genes annotated directly (12):
- Tox (thymocyte selection-associated high mobility group box): acts upstream of or within, IMP PMID:20818394
- Rasgrp1 (RAS guanyl releasing protein 1): involved in, IMP PMID:21957144
- Stat5a (signal transducer and activator of transcription 5A): acts upstream of or within, IMP (positively regulates natural killer cell differentiation) PMID:9841920 | involved in, IEA
- Axl (AXL receptor tyrosine kinase): involved in, IEA; ISO
- Irf1 (interferon regulatory factor 1): involved in, TAS PMID:11244049
- Il15ra (interleukin 15 receptor, alpha chain): acts upstream of or within, IMP (positively regulates natural killer cell differentiation) PMID:14607906
- Zbtb1 (zinc finger and BTB domain containing 1): involved in, IMP PMID:22753936
- Gas6 (growth arrest specific 6): involved in, ISS; IEA; ISO
- Flt3l (FMS-like tyrosine kinase 3 ligand): acts upstream of or within, IMP (positively regulates natural killer cell differentiation) PMID:14607906
- Stat5b (signal transducer and activator of transcription 5B): acts upstream of or within, IMP (positively regulates natural killer cell differentiation) PMID:9841920 | involved in, IEA
- Il15 (interleukin 15): acts upstream of or within, IDA (positively regulates natural killer cell differentiation) PMID:14607906; IMP (positively regulates natural killer cell differentiation) PMID:14607906; IGI with Tusc2 PMID:17318811
- Il21 (interleukin 21): acts upstream of or within, IDA (occurs in bone marrow; positively regulates natural killer cell differentiation) PMID:14764669
